Gene set: foxd1
Species: Homo sapiens
Database: Harmonizome dataset GeneRIF Biological Term Annotations
Description: forkhead box D1. This gene belongs to the forkhead family of transcription factors which are characterized by a distinct forkhead domain. Studies of the orthologous mouse protein indicate that it functions in kidney development by promoting nephron progenitor differentiation, and it also functions in the development of the retina and optic chiasm. It may also regulate inflammatory reactions and prevent autoimmunity. [provided by RefSeq, Apr 2014] (NCBI Entrez Gene Database, 2297)
Set type: biological term
Association: gene-biological term associations from literature-supported statements describing functions of genes
Measurement: association by literature curation

Genes (10):
- SERPINE1 (serpin family E member 1)
- FOXO1 (forkhead box O1)
- FOXD1 (forkhead box D1)
- TGFB1 (transforming growth factor beta 1)
- TH (tyrosine hydroxylase)
- SMAD6 (SMAD family member 6)
- FOXL2 (forkhead box L2)
- PRKCB (protein kinase C beta)
- FOXP3 (forkhead box P3)
- CDKN1B (cyclin dependent kinase inhibitor 1B)
